dorsal part of CoP
Mus musculus (genes given as human orthologs), Harmonizome dataset Allen Brain Atlas Adult Mouse Brain Tissue Gene Expression Profiles

Set type: tissue
Association: gene-tissue associations by differential expression of gene across tissues
Measurement: gene expression by in situ hybridization

High expression (585):
MBD3 KIAA0232 SMARCA5 FBXO25 ELP1 FCRL1 ST18 BBS10 DDX41 LYST NXT2 PHIP ZFTA DCPS MIB2 DCAF13 NSUN7 MARK2 RANBP6 HTR4 CRY1 ELMO2 TTC4 KCNJ11 PDE6C
KLF13 TRPC6 SREK1 SPDEF CXXC1 VPS45 IFT20 CTSA UNC5A NDUFS4 ZNF566 CDC23 ZFPM2 WIPF2 CHCHD3 RSL1D1 DUSP4 TOLLIP PLCB2 TRIT1 SIN3B SPO11 DIP2C CARMIL1 ATP6V1F
PLCG1 CRLF1 TST OR6N1 CCAR1 WIPI1 MTCH1 DNM1 ZCCHC7 SLC4A7 CERS6 NARF UBQLN2 THAP11 SMARCD1 ZBTB17 RASL10A WDR26 PAX3 ITM2B CLP1 LRP6 SLITRK3 DSP KLHL9
MED13 RWDD3 ZBTB10 RFX6 ZNF226 UBQLNL TNF VWA3B NSF PDE4DIP SLC25A42 ZNF512B SLC25A34 RNF141 YWHAG TDO2 KMT2E GPBP1 CCNL1 BPTF KRT5 MAU2 VCF1 SHPRH SEC23IP
SGSM2 CYP7B1 PCGF6 KDM4C C19orf18 KRT81 NFKB2 TANC1 HEY1 BABAM2 PDS5A RPL27 ZNF496 TTC16 LRRTM4 DUSP7 SYS1 UBE2D1 TLCD2 UBXN1 SRRT NCK1 LZTR1 POLG MED16
MED17 LINGO2 DIMT1 SERPINF2 CCDC169-SOHLH2 ABCC4 KRTDAP RPS14 EPHA7 DCTN4 MIA GPN1 MAPK8IP3 MYO1H RAP2B PRDM5 STK11 ADGB SORBS1 MFSD1 PITX1 SAFB2 CNNM1 HEBP1 NPRL3
SF3A3 SNTB2 EHD1 ZMAT2 FDXR SHE PPP1R11 PIP4K2C NPR2 CNOT8 NOP58 TRIM55 PCGF5 WDFY1 RBM28 API5 SERPINI2 ANXA10 RPRD1A MCM6 GLIS3 INTS6 C4orf46 RIIAD1 IFT122
ARSJ USH2A RNF114 VGLL2 GPD2 MLYCD SLC25A27 KREMEN1 TTC29 KLHL22 STX5 FSIP1 ZKSCAN1 KBTBD11 PRDM2 DPP7 RBM15 USP53 ACSS1 CCDC51 SPRY4 RAPGEF5 PIGH DHRS7B TBC1D22A
NIPSNAP1 DNAJC5B PLA2G1B IFT43 SENP6 SLC16A7 IP6K2 STK32B PGM2L1 LDAH GNG10 CYTH1 PDCD1LG2 FXYD3 CFAP157 HIPK1 MMD2 DALRD3 HDGFL2 CHORDC1 RAB40B TBC1D20 COPZ1 TMEM266 LRP1B
CA3 NOB1 NR2C2AP KCNJ3 TBX22 SHISA7 CRX MZT1 FBXW11 RPL17 PROX1 CHRNA3 PCDHB8 CIRSR RPL18A GID4 SMOC2 PELP1 DGKA NDUFS3 PNKP ISLR2 EDEM2 HOATZ FYCO1
MAP3K2 ZBTB20 NT5E STX6 NUP214 SEC11A STPG4 NADK GPR55 KLRB1 RNASE11 RELCH NT5C1A IPPK SPEF2 PKIA SFI1 UBP1 GGA1 NOL4L PIAS2 VPS13C SUMO2 YPEL4 SPACA9
WDR64 COX7A2L CLVS2 SIPA1L2 PPFIA2 ZNF280D RNF169 RPS15A RERE GPC4 ZC3HAV1 DRD3 TCP11L2 UCHL3 DNAH9 SPG21 CSDE1 SERINC4 NUDT13 MAS1 EQTN FAM220A UBALD1 CFAP141 ZNF467
CDK7 MYCBP NRN1L TIA1 CBFA2T3 ZNF799 LRFN5 CXCL6 ADGRV1 ST6GALNAC3 REEP2 DSG4 SPAG8 REG1B FLCN DUS3L SLC7A11 RPL10 WWTR1 OR10A2 SSBP1 SLC39A11 PPRC1 SNAPIN DOT1L
TBC1D21 ZNF780A RBM12B DAPK1 TCF12 FAM217B CYS1 ST3GAL6 TNFSF8 RPL15 PBX2 WDR77 PPP4R2 EMG1 C2orf81 BMS1 TTYH3 TSNAX NTNG2 ENKUR PDAP1 DERL1 DHX32 SPINK8 EIF3L
SHKBP1 MGA PJA2 SNRPA1 TNRC6C DPP4 PKIB GLRX2 RSAD2 NR2C2 MRO PIP4K2A DNAJC9 UBALD2 GREM1 SHISA9 TAF1A RFC1 PLOD2 EMSY SLC7A14 PDZD11 GPR179 SIPA1L3 SPSB2
TANC2 BCLAF3 UNC79 MARCHF11 DCTN2 CPLANE2 GTSF1 OR10P1 CRAMP1 OAZ1 ANKRD45 CSF2RA C10orf53 DNAJA3 TOE1 TAFA2 FLVCR1 TIAL1 MSL2 KDM6B SENP2 CGA LSG1 IQGAP2 SPOCK3
RRAS2 ULK4 NAGLU TRIM11 IL1RAP HNRNPK RLN1 GPR151 CBR4 MED25 SMARCAD1 NADK2 RRP15 CIITA KIF13A ABHD13 PDE3A CRTC1 JRKL STX2 SRSF10 FUCA1 PLEKHM3 INHBE BCL11B
TMEM17 NLRC5 INMT KIF9 SP1 VPS4B PPP1R3B NUP98 SPTBN1 XRN1 CDC40 CCDC12 TTLL10 CTTNBP2NL SPP2 EFHC1 TDP1 PIGS HP TTC13 RTCB PRSS35 PRSS45P CSRP2 MAF1
ATXN7L2 CLEC1A DNAJC14 RIN3 FBXO47 MTMR1 CDH9 POP1 CD2 RNF19A SLC67A1 THNSL2 TRIM32 ABHD17C SFSWAP SYCP2 FZD6 MAP7D3 SYT14 ANXA2 SYCP1 LCT OSR2 FAF2 STXBP6
CFDP1 SYK AGO2 C2CD5 CMTM2 TTLL6 MDH1B CCL25 GCDH ID3 EME1 ARHGAP12 MPHOSPH10 ITGA7 MPI CFAP52 RTF2 RHBDL1 SULF1 BCL7A CD53 CBFB OLFM4 FHIP1A GPR34
DUSP11 ARHGAP39 SSRP1 ADGRD1 MED12L TNFRSF25 KCTD6 MICOS13 PPIL4 PLA2G4F PPIL6 COLEC10 GNL1 PTPDC1 TNFAIP6 MECOM GPS1 TRMO CCDC47 SEC24D TRAPPC14 CHM POLR3B OR3A3 OPLAH
SYT7 LOC100506944 TMEM200A VWF GZF1 CLPSL2 PTPRA DAPP1 SUCLG2 PIP5K1A RASAL2 ACAP2 CNOT3 ARID1B OR51E1 ERCC6L2 RPL26 PCMTD2 ONECUT1 NTF3 AHCTF1 FAM117B MTMR12 CACNG8 RBPMS
MFSD8 MYF5 INPP5J C1S UTP11 NAA40 TKTL2 BDH2 B9D1 PSD4 SLIT3 CBLN2 GTPBP1 C1QL2 CYP2C8 PPP1CB GGT7 MRPL1 ACOX1 SLC39A8 PCK1 MRPS9 ATP13A1 ZNF106 SH3GL1
MFN2 AGXT2 TSGA10 H2BW2 IFT54 MVP ATL2 KMT5B RALGAPA2 ZNF189

Low expression (483):
IL7, GNMT, ZCCHC4, MSGN1, GSDMA, LCK, BRPF3, TIMD4, OR11L1, TIMM50, ZNF750, ARFIP1, ITGB3, HYAL3, TMEM240, TSSC4, GABRA6, ADGRF2P, S100A5, C14orf180, CRP, CDC34, PROCR, F2, ACADS,
MRPS12, CENPH, CNTD1, RAB2B, FGF6, PTPRT, ARHGEF19, ACSM5, AGRP, IAPP, CIMAP1A, SH3BP5L, TFEC, CLIC5, ST6GALNAC4, TLE6, ZNF691, DNAAF2, PAICS, MUC13, TNN, SLC16A6, GAB2, SDR9C7, UBE2F,
KPLCE, BLM, CDCP2, SPC24, LRIT2, NEK2, CXCL16, UBIAD1, ISX, NIPBL, STN1, ANKRD16, NELFE, NTSR1, WNT4, INHBC, CPXCR1, MEP1A, CREB3L3, JAML, NUAK1, ATP6V1B1, MS4A6A, EZR, ARHGAP25,
TXLNA, DEPP1, HEXD, ABCA6, LSM2, CHD9, B3GNT8, EDA2R, MYH4, LIAS, LAD1, CD79B, ACKR4, CCDC70, TXN, PEX5, NIBAN1, ALDH1L2, XIRP1, LILRB3, CNR2, CCR9, CFAP20, PLBD1, KGD4,
MDC1, KCNV1, TRMT10A, GPT, URB2, SLAMF7, AP3S2, ADM, CENPI, ZNF580, EPB42, EXOC3L4, TGFBR1, ACOT8, BNIP1, VPS72, FAM227B, NEGR1, ODF2L, RAB7B, OS9, PTPN7, TBX15, IL36B, MCRS1,
SLC16A8, LGALS2, F9, GEM, PIGX, OTOL1, MOS, VTA1, AMZ1, DMRT1, APLF, NXPH4, PTGER3, GRIN3B, TTLL12, ADAM2, CPAP, AKAP6, FGF19, ADH7, SPATA22, PLET1, UBE2Q1, LRRC26, NRAS,
POF1B, ANGPT1, CFAP68, UPP2, CCDC54, GBA1, ZBP1, CRYBB1, TSSK3, ENGASE, MEI1, EPO, NSUN5, HELQ, FBLN5, MFNG, NRTN, SELENOT, FBRSL1, ZRANB3, HAO1, DMBX1, KRT7, PARP3, CAPG,
SP8, TOPORS, SYCE2, GALNTL5, EIF2A, ZIC4, TMEM140, S100A9, TMUB1, PIPOX, GGT6, MORC4, TCAIM, TSGA10IP, MSLN, PCMTD1, DLX1, CHD1, IL20RB, ZFP82, C12orf42, RNF115, ITGA3, CFAP298, KLK7,
SHISAL2B, BID, TAS2R1, YAP1, L2HGDH, CXCR5, PRKCI, STIL, CCDC146, GRHPR, INO80D, CBX3, CDCA2, VIL1, COL5A2, MAP3K11, NME8, ITGB1BP2, MRPL32, EDAR, FOXP3, MEPE, ATM, DOK5, DCBLD1,
TXK, ZKSCAN8, CD274, INTS7, SNX8, OTOR, TMEM150B, TAP2, DLX2, PGD, SDCBP2, LDB2, CDH3, PHPT1, PIGM, PAFAH2, SMPD1, ZNF503, ABRA, PROSER1, ACADSB, YEATS2, DPEP3, ELOC, CLEC6A,
OR13A1, TUBGCP4, GCNT1, ZNF420, HDLBP, OSGIN1, MYO1C, CALML5, IGF2BP3, CLDN9, ALPK2, NFIL3, TMC2, PPCS, NDP, PCYT1B, SLC10A7, RND3, SLC28A2, CAMKMT, FGF20, TEAD4, TM6SF1, MAP3K13, NLRP10,
CDYL2, ZNF112, SKIDA1, PSMA8, C3orf38, SCN4A, TBXA2R, ATP12A, UBE2A, DUSP2, ABCD4, DDX27, VPS37B, ZFP42, SLC2A8, BTN1A1, LEO1, KNL1, NPFFR2, KCNE2, FBP2, TTLL1, SBSN, CAVIN2, BAG2,
DCAF10, ZNF511, PRSS56, SCO1, KIAA0513, TAF1D, MYO1G, GALNT11, TASP1, ALLC, SNRNP27, TRAF3, CHCT1, CREM, TMEM143, TBC1D2, CTH, NOG, ART3, EXOSC6, IL22RA1, ZG16, TMEM101, DDIAS, SH3TC2,
TMEM147, NQO2, PKP3, RGS11, FUCA2, NAALAD2, IMPG2, ANGPTL1, COL4A4, MPZ, ABCG8, WNT3, LTO1, MRPL46, PLXNA3, DHRS11, KCNK13, LRRIQ1, SPOCK1, CCDC14, CHST6, RUSC2, GINS4, MRGPRE, TMEM215,
MTHFD2, CANT1, GTF2H4, LY96, ADAMTS14, RAB19, ADAMDEC1, PRDX4, VPS37A, MED23, SLC51A, PAX8, MBNL2, CD302, CD8B, UNC119B, TNFRSF8, SMYD1, DHCR7, CEP70, GNG11, LRRC14, PCDHB14, P4HA2, DPH2,
TBXAS1, SIRT5, EMILIN2, TAX1BP1, COL24A1, CRLS1, TRDN, ANXA9, GNAZ, AVEN, RABL2A, EPS8L3, MMP11, CASK, OPRD1, PSMD12, ITSN2, PCTP, VIP, ADRM1, IMPA2, TIPIN, SLC43A1, PCDHB2, CCNE1,
ARPC2, SPTLC3, CD22, ADAM19, COQ10B, LOC81691, EPX, AQP5, XDH, SRXN1, GNA14, HIP1, CRHR2, TCAF2, RASSF7, GPATCH1, RIPPLY3, PITX3, SFRP1, MUC5B, MICAL3, KRTCAP2, RNF139, SRMS, FGD3,
PDCL, AGBL2, HAPSTR1, AGPS, SSR4, PCNA, GPR84, UGT2B10, TINAG, PPIP5K2, PDE11A, TLN2, TERF1, AHSG, ABCC9, JMJD4, DPH7, HPGDS, POLR3C, GASK1A, CERCAM, EIF2B4, DET1, FBF1, POLR2C,
ZNF438, BCKDK, NDUFAF1, VASH2, GPX6, RBM15B, AAMDC, IL17F, ARHGEF16, CHRM4, CCNB1, DOCK3, TLR8, RHOD, INTS2, GFUS, NR1H3, RFTN2, DTYMK, EIF4A3, RNPEPL1, CCKBR, NT5C, LRFN4, SACK1H,
CASP4, MED22, STK31, PRSS16, COX11, HILPDA, LACTB, LOX
